Disease: spermatogenic failure 103
Species: Xenopus laevis
Database: Alliance of Genome Resources disease annotations
Description: A spermatogenic failure that is characterized by male infertility due to nonobstructive azoospermia resulting from meiotic arrest and that has material basis in homozygous or compound heterozygous mutation in the MEI1 gene on chromosome 22q13.
Identifier: DOID:0081470
Parent terms: is a autosomal dominant disease; is a spermatogenic failure
Evidence codes: IEA electronic annotation

Associated genes (1):
- mei1.L (meiotic double-stranded break formation protein 1 L homeolog): implicated via orthology, IEA based on MEI1 (Hsa)
